Set: ErbB2/ErbB3 signaling events
Species: Homo sapiens
Database: Harmonizome dataset PID Pathways
Link: http://public.ndexbio.org/#/network/51e35311-6192-11e5-8ac5-06603eb7f303
Set type: pathway
Association: protein-pathway associations from curated pathways
Measurement: association by literature curation

Genes (42):
AKT1, BAD, CDC42, CHRNA1, CHRNE, DOCK7, ERBB2, ERBB3, FOS, GRB2, HRAS, JAK2, JUN, MAP2K1, MAP2K2, MAPK1, MAPK10, MAPK3, MAPK8, MAPK9, MTOR, NF2, NFATC4, NRAS, NRG2,
PIK3CA, PIK3CB, PIK3CD, PIK3R1, PIK3R2, PIK3R3, PPP3CB, PRKACA, PTPN11, RAC1, RAF1, RNF41, SHC1, SOS1, SRC, STAT3, USP8
